Organism: Homo sapiens
Source: miEAA, miRTarBase mature

microRNAs (2):
hsa-miR-26b-5p, hsa-miR-30c-5p

microRNA set: TMCO3
